Gene list: plaur
Species: Homo sapiens
Database: Harmonizome dataset GeneRIF Biological Term Annotations
Description: plasminogen activator, urokinase receptor. This gene encodes the receptor for urokinase plasminogen activator and, given its role in localizing and promoting plasmin formation, likely influences many normal and pathological processes related to cell-surface plasminogen activation and localized degradation of the extracellular matrix. It binds both the proprotein and mature forms of urokinase plasminogen activator and permits the activation of the receptor-bound pro-enzyme by plasmin. The protein lacks transmembrane or cytoplasmic domains and may be anchored to the plasma membrane by a glycosyl-phosphatidylinositol (GPI) moiety following cleavage of the nascent polypeptide near its carboxy-terminus. However, a soluble protein is also produced in some cell types. Alternative splicing results in multiple transcript variants encoding different isoforms. The proprotein experiences several post-translational cleavage reactions that have not yet been fully defined. [provided by RefSeq, Jul 2008] (NCBI Entrez Gene Database, 5329)
Set type: biological term
Association: gene-biological term associations from literature-supported statements describing functions of genes
Measurement: association by literature curation

Genes (5):
PLAU PLAUR RXRA SHH VTN
